immunodeficiency 20
Rattus norvegicus, Alliance of Genome Resources disease annotations

A primary immunodeficiency disease characterized by a defect in spontaneous NK cell cytotoxicity that has material basis in homozygous or compound heterozygous mutation in the FCGR3A gene on chromosome 1q23.3.

Identifier: DOID:0111941
Synonyms: autosomal recessive primary immunodeficiency with defective spontaneous natural killer cell cytotoxicity; autosomal recessive primary immunodeficiency with defective spontaneous NK cell cytotoxicity; CD16 deficiency; IMD20
Parent terms: is a autosomal recessive disease; is a primary immunodeficiency disease
Evidence codes: IEA electronic annotation

Associated genes (1):
- Fcgr3a (Fc gamma receptor 3A): implicated via orthology, IEA based on FCGR3A (Hsa)
